mitotic DNA damage checkpoint signaling
Macaca mulatta, Gene Ontology annotations

A signal transduction process involved in mitotic DNA damage checkpoint.

Identifier: GO:0044773
Synonyms: intracellular signaling cascade involved in mitotic DNA damage checkpoint; mitotic DNA damage checkpoint; signal transduction involved in mitotic DNA damage checkpoint
Parent terms: is a DNA damage checkpoint signaling; is a mitotic DNA integrity checkpoint signaling
Child terms with annotated genes: mitotic G2 DNA damage checkpoint signaling (32); mitotic G1 DNA damage checkpoint signaling (9); mitotic intra-S DNA damage checkpoint signaling (12)
Aspect: biological process
Evidence codes: IBA biological aspect of ancestor; IEA electronic annotation

Genes annotated directly (2):
- CHEK2 (checkpoint kinase 2): involved in, IBA
- TSNAX (translin associated factor X): involved in, IEA

Further genes annotated to more specific terms (51):
- CLSPN (claspin)
- NBN (nibrin)
- BABAM1 (BRISC and BRCA1 A complex member 1)
- TAOK1 (TAO kinase 1)
- MRE11 (MRE11 homolog, double strand break repair nuclease)
- DTL (denticleless E3 ubiquitin protein ligase homolog)
- TAOK2 (TAO kinase 2)
- RPA2 (replication protein A2)
- ATF2 (activating transcription factor 2)
- PLK1 (polo like kinase 1)
- TICRR (TOPBP1 interacting checkpoint and replication regulator)
- EME1 (essential meiotic structure-specific endonuclease 1)
- NOP53 (NOP53 ribosome biogenesis factor)
- UIMC1 (ubiquitin interaction motif containing 1)
- ATM (ATM serine/threonine kinase)
- IER3 (immediate early response 3)
- PRKDC (protein kinase, DNA-activated, catalytic subunit)
- RFWD3 (ring finger and WD repeat domain 3)
- CDKN1A (cyclin dependent kinase inhibitor 1A)
- BABAM2 (BRISC and BRCA1 A complex member 2)
- ABRAXAS1 (abraxas 1, BRCA1 A complex subunit)
- EME2 (essential meiotic structure-specific endonuclease subunit 2)
- FBXO31 (F-box protein 31)
- MRNIP (MRN complex interacting protein)
- SDE2 (SDE2 telomere maintenance homolog)
- TIPIN (TIMELESS interacting protein)
- CCND1 (cyclin D1)
- BRCC3 (BRCA1/BRCA2-containing complex subunit 3)
- RPS27L (ribosomal protein S27 like)
- BLM (BLM RecQ like helicase)
- RINT1 (RAD50 interactor 1)
- FZR1 (fizzy and cell division cycle 20 related 1)
- MBTPS1 (membrane bound transcription factor peptidase, site 1)
- TAOK3 (TAO kinase 3)
- CDK5RAP3 (CDK5 regulatory subunit associated protein 3)
- MUS81 (MUS81 structure-specific endonuclease subunit)
- RAD9B (RAD9 checkpoint clamp component B)
- DONSON (DNA replication fork stabilization factor DONSON)
- WAC (WW domain containing adaptor with coiled-coil)
- CDK1 (cyclin dependent kinase 1)
- TP53 (tumor protein p53)
- BRCA1 (BRCA1 DNA repair associated)
- TIMELESS (timeless circadian regulator)
- CDC14B (cell division cycle 14B)
- LOC716070
- BRSK1 (BR serine/threonine kinase 1)
- TOPBP1 (DNA topoisomerase II binding protein 1)
- RPP21 (ribonuclease P subunit p21)
- FOXN3 (forkhead box N3)
- RAD9A (RAD9 checkpoint clamp component A)
- RAD17 (RAD17 checkpoint clamp loader component)
